# enlarged brain ventricles

Organism: Rattus norvegicus
Source: Rat Genome Database, Mammalian Phenotype annotations

increased size of one or more of the four communicating cavities within the brain that are continuous with the central canal of the spinal cord

Genes whose perturbation gives this phenotype (2):
- Csf1r (colony stimulating factor 1 receptor): PMID:33450391
- Eml1 (EMAP like 1): PMID:9236234

Further genes annotated to more specific terms (4):
- Bckdk (branched chain ketoacid dehydrogenase kinase)
- L1cam (L1 cell adhesion molecule)
- Slc9a6 (solute carrier family 9 member A6)
- Tmem67 (transmembrane protein 67)

Identifier: MP:0011380
Synonyms: brain ventriculomegaly; enlarged cerebral vesicles; increased brain ventricle size; ventriculomegaly of the brain
Parent terms: is a abnormal brain ventricle size
Child terms with annotated genes: enlarged fourth ventricle (1); enlarged lateral ventricles (4)
